Set: Halazepam
Species: Homo sapiens
Database: Harmonizome dataset DrugBank Drug Targets
Link: http://www.drugbank.ca/drugs/DB00801
Set type: drug
Association: protein-drug associations by manual literature curation
Measurement: association by literature curation

Genes (19):
- GABRA2 (gamma-aminobutyric acid type A receptor subunit alpha2)
- GABRD (gamma-aminobutyric acid type A receptor subunit delta)
- GABRA5 (gamma-aminobutyric acid type A receptor subunit alpha5)
- GABRR2 (gamma-aminobutyric acid type A receptor subunit rho2)
- GABRA1 (gamma-aminobutyric acid type A receptor subunit alpha1)
- GABRB3 (gamma-aminobutyric acid type A receptor subunit beta3)
- GABRG1 (gamma-aminobutyric acid type A receptor subunit gamma1)
- GABRR1 (gamma-aminobutyric acid type A receptor subunit rho1)
- GABRA3 (gamma-aminobutyric acid type A receptor subunit alpha3)
- GABRB1 (gamma-aminobutyric acid type A receptor subunit beta1)
- GABRB2 (gamma-aminobutyric acid type A receptor subunit beta2)
- GABRG2 (gamma-aminobutyric acid type A receptor subunit gamma2)
- GABRA4 (gamma-aminobutyric acid type A receptor subunit alpha4)
- GABRR3 (gamma-aminobutyric acid type A receptor subunit rho3)
- GABRG3 (gamma-aminobutyric acid type A receptor subunit gamma3)
- GABRA6 (gamma-aminobutyric acid type A receptor subunit alpha6)
- GABRP (gamma-aminobutyric acid type A receptor subunit pi)
- GABRQ (gamma-aminobutyric acid type A receptor subunit theta)
- GABRE (gamma-aminobutyric acid type A receptor subunit epsilon)
